# GRK5 (G protein-coupled receptor kinase 5)

Organism: Homo sapiens
Source: PTMsigDB
Category: kinase substrate sites curated by PhosphoSitePlus

Substrates and sites (8):
- MSN (moesin): T66
- GRK5 (G protein-coupled receptor kinase 5): T485; T10; S484
- ST13 (ST13 Hsp70 interacting protein): S346
- ADRB2 (adrenoceptor beta 2): S396; S407; S411; S355; T393; S401; S356; T384
- SNCA (synuclein alpha): S129
- HDAC6 (histone deacetylase 6): S22
- TP53 (tumor protein p53): T55
- FZD6 (frizzled class receptor 6): S648
